Set: PMC7727543 F1
Species: Homo sapiens
Database: Enrichr library PFOCR Pathways 2023
Study: PMC7727543
Set type: genes read from a pathway figure of a published paper
Resource: https://pfocr.wikipathways.org/

Genes (11):
ASXL1, BAP1, CBL, JAK2, KRAS, NF1, PTPN11, RUNX1, SF3B1, SRSF2, TET2
